Sandhoff Disease
Homo sapiens, DisGeNET, all sources

UMLS: C0036161
Class: Disease or Syndrome

Score 0.3 or more (1):
HEXB

Score 0.1 to 0.3 (1):
OGA

Score below 0.1, mostly text-mined (19):
- HEXA (hexosaminidase subunit alpha)
- AAVS1 (adeno-associated virus integration site 1)
- HEXD (hexosaminidase D)
- APP (amyloid beta precursor protein)
- ARSA (arylsulfatase A)
- GLB1 (galactosidase beta 1)
- GM2A (ganglioside GM2 activator)
- HHEX (hematopoietically expressed homeobox)
- IL15 (interleukin 15)
- MIP (major intrinsic protein of lens fiber)
- NPTX1 (neuronal pentraxin 1)
- RPS27A (ribosomal protein S27a)
- CCL3 (C-C motif chemokine ligand 3)
- SNCB (synuclein beta)
- TNF (tumor necrosis factor)
- UBC (ubiquitin C)
- UCHL1 (ubiquitin C-terminal hydrolase L1)
- UGCG (UDP-glucose ceramide glucosyltransferase)
- NPC2 (NPC intracellular cholesterol transporter 2)
